Gene set: ATPase activity (GO:0016887)
Species: Caenorhabditis elegans
Database: WormEnrichr library GO Molecular Function GeneRIF Predicted zscore
Set type: genes predicted for the term from their co-expression with genes already linked to it

Genes (200):
dog-1, mon-2, klp-19, mut-7, C30G12.6, hrde-1, vps-13A, F41H10.3, morc-1, atl-1, unc-40, hecd-1, psme-4, Y56A3A.16, smgl-2, let-363, ecps-1, snf-6, npp-6, sel-2, let-711, Y53F4B.9, D1044.6, sumv-1, apc-17,
lex-1, nefr-1, ubr-4, gcn-2, rga-3, npp-7, magu-1, npp-10, F45F2.10, clk-2, rbc-2, rin-1, alkb-8, scc-3, tftc-1, H05L14.2, cyk-3, gex-3, npp-12, rig-4, phka-1, cand-1, znfx-1, Y50D7A.8, xpd-1,
lin-49, R05D3.12, cpsf-1, luc-7L3, mtm-10, tim-1, chc-1, C18H2.2, bltp-2, vps-13D, btf-1, C09D4.4, smc-3, scpr-1, eel-1, F55F10.1, top-3B, F01G4.4, emb-4, ztf-20, gsox-1, rod-1, pis-1, let-765, npp-14,
ani-1, ZK688.5, zfr-1, dock-11, dhhc-8, inpp-4B, kin-4, K05C4.4, mre-11, rde-1, lin-36, rmh-1, adpr-1, nmy-2, pqn-87, Y79H2A.3, ppm-1.D, T23H2.3, vab-1, taf-6.2, wrn-1, snpc-4, egl-45, pifk-1A, cip-2A,
dna-2, ddx-19, Y59A8B.21, rict-1, ints-2, ints-1, snrp-200, B0511.12, nte-1, let-716, mask-1, spt-5, pole-1, rtel-1, lat-1, taf-2, vps-18, sinh-1, Y34D9A.7, picd-1, cogc-1, npp-3, R06F6.8, cmtr-1, Y75B8A.13,
prp-8, dgk-4, smc-6, trr-1, depd-5, efa-6, xpc-1, M116.5, ubr-1, gpa-16, npp-21, M03C11.3, ssl-1, M04F3.5, ama-1, F25G6.9, smg-3, citk-2, lst-6, tat-3, vps-8, ptc-1, hsp-110, vbh-1, zyg-9,
sep-1, daf-2, atm-1, pid-5, athp-1, C32D5.10, duo-1, dhc-1, attf-3, him-1, Y48G1C.8, R119.1, smgl-1, lin-13, C50F2.2, hum-2, hcp-1, Y41D4B.4, rrf-3, msh-6, toe-1, met-2, ubr-5, hrpu-1, sin-3,
slmp-1, uba-2, fcho-1, sas-1, Y71G12B.13, par-4, vps-11, mel-28, lpd-3, pad-1, smc-4, imb-3, Y35H6.3, scc-2, par-3, prg-1, sax-7, fhip-1, dcaf-1, F54B3.1, apc-1, rme-8, T24B8.7, top-2, polq-1
